Organism: Drosophila melanogaster
Source: Alliance of Genome Resources disease annotations
Evidence codes: IEA electronic annotation

Associated genes (1):
- mtd (mustard): implicated, CEA (P{TRiP.GL00665}unspecified) PMID:31785787; CEA (Df(3R)3-4|Mi{Trojan-GAL4.0}mtd<MI02920-TG4.0>) PMID:31785787; CEC (Df(3R)3-4|Mi{Trojan-GAL4.0}mtd<MI02920-TG4.0>) PMID:31785787; 1 more | implicated via orthology, IEA based on OXR1 (Hsa)

Disease: cerebellar hyplasia/atrophy, epilepsy, and global developmental delay
A syndrome with a cerebellar malformation as a major feature characterized by cerebellar hypoplasia, bilateral retinal pigmentary changes, intellectual disability that can range from mild to moderate and pronounced language development delay. It presents with early developmental delay, central and peripheral non-progressive visual impairment or asymptomatic retinal changes, hypotonia, non-progressive ataxia and nystagmus.
Identifier: DOID:0070339
Synonyms: ISOLATED CEREBELLAR HYPOPLASIA/AGENESIS; OXR1-RELATED CONDITION
Parent terms: is a cerebellar hypoplasia; is a syndrome
